aromatic amino acid catabolic process
Macaca mulatta, Gene Ontology annotations

The chemical reactions and pathways resulting in the breakdown of an amino acid whose structure includes an aromatic ring.

Identifier: GO:0009074
Synonyms: aromatic amino acid family breakdown; aromatic amino acid family catabolism; aromatic amino acid family degradation
Parent terms: is a aromatic amino acid metabolic process; is a carboxylic acid catabolic process
Child terms with annotated genes: L-histidine catabolic process (5); L-phenylalanine catabolic process (6); L-tryptophan catabolic process (9); L-tyrosine catabolic process (5)
Aspect: biological process
Evidence codes: IEA electronic annotation

Genes annotated directly (1):
- TAT (tyrosine aminotransferase): involved in, IEA

Further genes annotated to more specific terms (19):
IDO2, HGD, HDC, KMO, TDO2, HPD, AFMID, IL4I1, IDO1, HAAO, ACMSD, HAL, FAH, PAH, FTCD, KYNU, GSTZ1, UROC1, AMDHD1
